Organism: Drosophila melanogaster
Source: FlyEnrichr library GO Biological Process 2018
Set type: genes annotated to a Gene Ontology biological process

Genes (38):
Cbp80, CG10466, CG12782, CG14712, CG18178, CG7907, e(y)2, Hel25E, Hpr1, mago, Mat89Ba, mbo, Moe, Nup107, Nup133, Nup153, Nup154, Nup160, Nup188, Nup214, Nup62, Nup75, Nup98-96, PCID2, Phax,
Rae1, Ranbp21, sbr, SF2, sqd, sta, tex, tho2, thoc5, thoc7, Torsin, tsu, xmas

Gene list: RNA export from nucleus (GO:0006405)
